LY-2090314
Homo sapiens, Probes & Drugs

Targets (29):
- PDPK1 (3-phosphoinositide dependent protein kinase 1): biochemical pActivity 5.5
- CLK2 (CDC like kinase 2): biochemical pActivity 6.0
- CDK2 (cyclin dependent kinase 2): biochemical pActivity 6.07
- MARK3 (microtubule affinity regulating kinase 3): biochemical pActivity 5.8
- RPS6KA3 (ribosomal protein S6 kinase A3): biochemical pActivity 5.9
- STK17A (serine/threonine kinase 17a): biochemical pActivity 6.3
- SRPK1 (SRSF protein kinase 1): biochemical pActivity 5.5
- GSK3B (glycogen synthase kinase 3 beta): inhibitor, modulator; biochemical pActivity 8.96; cellular pActivity 9.15; drug target
- CAMK2G (calcium/calmodulin dependent protein kinase II gamma): biochemical pActivity 5.5
- CDK4 (cyclin dependent kinase 4): biochemical pActivity 5.75
- GSK3A (glycogen synthase kinase 3 alpha): inhibitor, modulator; biochemical pActivity 8.82
- PDK1 (pyruvate dehydrogenase kinase 1): biochemical pActivity 5.21
- SLK (STE20 like kinase): biochemical pActivity 5.6
- PRKCG (protein kinase C gamma): biochemical pActivity 5.6
- CDK1 (cyclin dependent kinase 1): biochemical pActivity 6.1
- PRKCD (protein kinase C delta): biochemical pActivity 5.5
- STK3 (serine/threonine kinase 3): biochemical pActivity 5.4
- CAMK2D (calcium/calmodulin dependent protein kinase II delta): biochemical pActivity 5.4
- PIM3 (Pim-3 proto-oncogene, serine/threonine kinase): biochemical pActivity 5.1
- CDK5 (cyclin dependent kinase 5): biochemical pActivity 5.9
- PKN2 (protein kinase N2): biochemical pActivity 6.1
- PRKCB (protein kinase C beta): biochemical pActivity 6.38
- CAMK2B (calcium/calmodulin dependent protein kinase II beta): biochemical pActivity 5.2
- PIM1 (Pim-1 proto-oncogene, serine/threonine kinase): biochemical pActivity 6.1
- CLK4 (CDC like kinase 4): biochemical pActivity 6.2
- PRKAA1 (protein kinase AMP-activated catalytic subunit alpha 1): biochemical pActivity 6.2
- DYRK1A (dual specificity tyrosine phosphorylation regulated kinase 1A): biochemical pActivity 5.8
- LCK (LCK proto-oncogene, Src family tyrosine kinase): biochemical pActivity 6.5
- TAOK1 (TAO kinase 1): biochemical pActivity 5.1
